GO term: AGC codon-amino acid adaptor activity
Species: Drosophila melanogaster
Database: Gene Ontology annotations
Description: A triplet codon-amino acid adaptor activity that recognizes an AGC codon.
Identifier: GO:0033446
Parent terms: is a triplet codon-amino acid adaptor activity
Aspect: molecular function
Evidence codes: ISM sequence model

Genes annotated directly (7):
- tRNA:Ser-GCT-2-3 (transfer RNA:Serine-GCT 2-3): enables, ISM PMID:26673694
- mt:tRNA:Ser-GCT (mitochondrial transfer RNA:Serine-GCT): enables, ISM PMID:18957446
- tRNA:Ser-GCT-2-1 (transfer RNA:Serine-GCT 2-1): enables, ISM PMID:26673694
- tRNA:Ser-GCT-2-2 (transfer RNA:Serine-GCT 2-2): enables, ISM PMID:26673694
- tRNA:Ser-GCT-1-1 (transfer RNA:Serine-GCT 1-1): enables, ISM PMID:26673694
- tRNA:Ser-GCT-2-4 (transfer RNA:Serine-GCT 2-4): enables, ISM PMID:26673694
- tRNA:Ser-GCT-2-5 (transfer RNA:Serine-GCT 2-5): enables, ISM PMID:26673694
